Relations of Homo sapiens FANCL in curated interaction databases, through Pathway Commons

FANCL interacts with ACTMAP (IntAct/BioGRID) [PMID 32296183]; ACVR1 (BIND/HPRD) [PMID 15761153]; ANKRD55 (IntAct) [PMID 32296183]; ANTKMT (IntAct/BioGRID) [PMID 32296183]; ARHGEF9 (IntAct) [PMID 32296183]; ATRIP (BioGRID) [PMID 23723247]; BAG6 (BioGRID) [PMID 24981174]; BMPR1B (BIND/HPRD) [PMID 15761153]; BRCA1 (IntAct/BioGRID) [PMID 29656893]; CADPS (BioGRID) [PMID 32296183]; CENPS (BioGRID) [PMID 20347429]; CENPX (BioGRID) [PMID 20347428, 20347429]; CERCAM (IntAct/BioGRID) [PMID 32296183]; CHCHD3 (IntAct/BioGRID) [PMID 25416956, 32296183]; CLEC2D (IntAct/BioGRID) [PMID 28514442, 33961781]; CTBP1 (BioGRID) [PMID 23303816]; CTDSP1 (IntAct/BioGRID) [PMID 32296183]; CYB5R2 (IntAct/BioGRID) [PMID 32296183]; CYCS (BioGRID) [PMID 33961781]; CYSRT1 (IntAct) [PMID 32296183]; DDAH2 (IntAct/BioGRID) [PMID 32296183]; DOCK8 (IntAct/BioGRID) [PMID 25416956]; EIF4ENIF1 (IntAct/BioGRID) [PMID 25416956]; FAAP100 (IntAct/BioGRID/HPRD) [PMID 17396147, 20347429, 22343915, 24910428]; FAAP20 (BioGRID) [PMID 22343915, 22705371, 24910428].
FANCL interacts with FAAP24 (IntAct/BioGRID) [PMID 17289582]; FANCA (IntAct/BioGRID/HPRD) [PMID 12973351, 16116422, 16474167, 16720839, 17289582, 17396147 and 9 more]; FANCB (IntAct/BioGRID/HPRD) [PMID 16720839, 17396147, 27986371]; FANCC (BioGRID) [PMID 16720839, 18550849, 27986371]; FANCD2 (BioGRID) [PMID 21775430, 24623813, 25489943, 27986371, 28162934, 30335751 and 7 more]; FANCF (BioGRID) [PMID 16474167, 16720839, 24910428, 27986371]; FANCG (IntAct/BioGRID) [PMID 16474167, 16720839, 17396147, 18174376, 20347429, 22343915 and 1 more]; FANCI (BioGRID) [PMID 21775430, 24623813, 27986371, 30456385, 32092106, 32510829 and 2 more]; FANCM (IntAct/BioGRID/HPRD) [PMID 16116422, 16720839, 17289582, 17396147, 18174376, 18285517 and 5 more]; GATA1 (IntAct/BioGRID) [PMID 32296183]; GGN (HPRD) [PMID 12574169]; GPR150 (BioGRID) [PMID 33961781]; GRN (IntAct/BioGRID) [PMID 25416956]; HDHD3 (IntAct/BioGRID) [PMID 32296183]; HES1 (BioGRID/HPRD) [PMID 18550849]; HOXD4 (IntAct/BioGRID) [PMID 32296183]; ID2 (IntAct/BioGRID) [PMID 32296183]; IHO1 (IntAct/BioGRID) [PMID 25416956]; IKZF3 (IntAct/BioGRID) [PMID 25416956]; IL6R (IntAct/BioGRID) [PMID 28514442, 33961781]; KIFC3 (IntAct/BioGRID) [PMID 25416956, 32296183]; KRTAP11-1 (IntAct/BioGRID) [PMID 32296183]; KRTAP13-2 (IntAct/BioGRID) [PMID 32296183]; KRTAP19-6 (IntAct/BioGRID) [PMID 32296183]; LZTS2 (IntAct/BioGRID) [PMID 25416956].
FANCL interacts with METTL15 (IntAct/BioGRID) [PMID 32296183]; MORN3 (IntAct/BioGRID) [PMID 32296183]; PCNA (BioGRID) [PMID 20937699, 30456385]; POLR2D (BioGRID) [PMID 35271311]; POLR2E (BioGRID) [PMID 35271311]; PPP1R7 (IntAct/BioGRID) [PMID 27173435]; PSMB3 (IntAct) [PMID 32296183]; RBM45 (IntAct/BioGRID) [PMID 25416956]; RIMBP3 (IntAct/BioGRID) [PMID 25416956]; RNF11 (IntAct/BioGRID) [PMID 32296183]; SCNM1 (IntAct/BioGRID) [PMID 32296183]; SNF8 (IntAct/BioGRID) [PMID 32296183]; SNX11 (BioGRID) [PMID 35271311]; SNX7 (BioGRID) [PMID 35271311]; SSX2IP (IntAct/BioGRID) [PMID 25416956]; TFCP2 (IntAct/BioGRID) [PMID 25416956]; TGFBR1 (BIND/HPRD) [PMID 15761153]; TTC23 (IntAct) [PMID 32296183]; UBE2T (IntAct/DIP/BioGRID) [PMID 16916645, 19111657, 21775430, 24389026, 24623813, 25464845 and 9 more]; UBE2W (IntAct/BioGRID) [PMID 19111657, 19549727, 21229326]; UFSP1 (IntAct/BioGRID) [PMID 32296183]; VSIG1 (IntAct/BioGRID) [PMID 28514442, 33961781]; YPEL3 (BioGRID) [PMID 32296183]; ZMAT5 (IntAct) [PMID 32296183]; ZNF224 (IntAct) [PMID 32296183].
FANCL interacts with ZNF581 (IntAct/BioGRID) [PMID 32296183]; ZNF774 (IntAct) [PMID 32296183].
FANCL is in a complex with BLM (CORUM) [PMID 12724401, 12973351]; FAAP100 (IntAct/CORUM) [PMID 12724401, 14681455, 15502827, 17396147, 19965384, 22343915 and 3 more]; FAAP20 (IntAct) [PMID 14681455, 19965384, 22343915, 24773018, 24910428, 31666700]; FAAP24 (CORUM) [PMID 17396147]; FANCA (IntAct/CORUM) [PMID 12724401, 12973351, 14681455, 15502827, 16116422, 17396147 and 5 more]; FANCB (IntAct/CORUM) [PMID 12724401, 14681455, 15502827, 16116422, 17396147, 19965384 and 4 more]; FANCC (IntAct/CORUM) [PMID 12724401, 12973351, 14681455, 15502827, 16116422, 17396147 and 5 more]; FANCE (IntAct/CORUM) [PMID 12724401, 12973351, 14681455, 15502827, 16116422, 17396147 and 5 more]; FANCF (IntAct/CORUM) [PMID 12724401, 12973351, 14681455, 15502827, 16116422, 17396147 and 5 more]; FANCG (IntAct/CORUM) [PMID 12724401, 12973351, 14681455, 15502827, 16116422, 17396147 and 5 more]; FANCM (CORUM) [PMID 15502827, 16116422, 17396147]; MLH1 (CORUM) [PMID 12724401]; RMI1 (CORUM) [PMID 12724401]; RPA1 (CORUM) [PMID 12724401, 12973351]; RPA2 (CORUM) [PMID 12724401, 12973351]; RPA3 (CORUM) [PMID 12724401, 12973351]; TOP3A (CORUM) [PMID 12724401, 12973351].